Phenotype: Intestinal fistula
Species: Homo sapiens
Database: Human Phenotype Ontology gene annotations
Description: An abnormal connection between the gut and another hollow organ, such as the bladder, urethra, vagina, or other regions of the gastrointestinal tract.
Identifier: HP:0100819
Parent terms: is a Abnormal intestine morphology
Child terms with annotated genes: Anal fistula (12); Enterocutaneous fistula (1); Rectal fistula (29)

Genes with this phenotype in their diseases (3):
- B3GLCT (beta 3-glucosyltransferase): Peters plus syndrome (ORPHA:709, occasional)
- IL6 (interleukin 6): inflammatory bowel disease 1 (OMIM:266600)
- NOD2 (nucleotide binding oligomerization domain containing 2): inflammatory bowel disease 1 (OMIM:266600)

Further genes annotated to more specific terms (40):
KIF7, IL10RB, SALL1, TCTN3, PAN2, MKKS, POLR1B, SPINT2, TCOF1, LONP1, RNU12, NCF4, POLR1D, SALL4, CCNQ, SYK, PI4KA, DHRS3, DDB1, CDK8, PIGN, MNX1, TGFB1, RECQL4, DOCK2,
KMT2D, JAK3, KDM6A, AMOTL1, CD3G, CACHD1, PKP1, FREM1, MED16, ITGAV, POLR1C, MID1, ELF4, UBR1, DACT1
